ABL2 human kinase ARCHS4 coexpression
Homo sapiens, Enrichr library ARCHS4 Kinases Coexp

Set type: genes whose expression correlates most with the named gene across public RNA-seq samples
Resource: http://amp.pharm.mssm.edu/archs4

Genes (299):
AC092881.1 ACTN1 ACVRL1 ADAM9 ADAMTS1 ADAMTS6 AFAP1 AFF4 AGO2 AHNAK AHNAK2 AHR ALCAM AMOTL2 ANKLE2 ANLN ANXA2 ANXA5 ARHGAP10 ARHGAP29 ARHGAP31 ARHGEF28 ARIH1 ARPIN ARSJ
ASAP1 ASAP2 ATF3 ATL3 ATP13A3 ATP6V0D2 ATP6V0E1P1 BCAR3 BTBD7 BTBD7P1 CACNA1D CALD1 CALU CAMSAP1 CAMSAP2 CAPN2 CAV1 CAVIN1 CCDC149 CCN1 CCRL2 CD109 CD274 CD276 CD47
CDC42EP3 CDH13 CDH5 CKAP4 CLIC4 CLIP1 COLGALT1 CSF1 CSPG4 CTSB CTSL CXCL1 CXCL2 CXCL3 CXCL8 CYFIP1 DAB2 DCSTAMP DCUN1D3 DDR2 DLC1 DOCK4 DOCK7 DRAM1 DSE
DST DYNC1H1 DYRK3 EDN1 EHD4 EMC1 EMP1 ENTPD7 EPG5 EPHA2 ERCC6 EVC EXT1 FAM227A FAT1 FBN1 FCF1P7 FEZF2 FGF2 FGF23 FGF5 FLCN FLNA FLNB FN1
FNDC3B FNIP2 FOSL1 FOSL2 FOXK1 FRMD6 GAPVD1 GASK1B GEM GLI3 GMFB GNG12 GNS GON4L GPNMB GREM1 GSG1L H4C12 HBEGF HERC4 HHIP HIF1A HNRNPA1P54 HRH1 HYCC1
ICAM1 IER3 IL1RN IL6ST INHBA INSYN2B IRAK2 ITGA3 ITGA5 ITGAV ITGB1 ITPRIPL2 KCNJ3 KCNJ5-AS1 KIFC3 KIRREL1 KYNU LACTB LAMA4 LAMC1 LAMP1 LDLR LHFPL2 LIMK1 LONRF3
LOXL2 LRAT LRP12 LRRC69 LTBP2 LY6K MACF1 MAFF MCAM MCFD2 MET METRNL MICAL2 MICALL1 MMP14 MMP19 MSANTD3 MSR1 MXRA7 MYH15 MYO1E MYOF NAV1 NAV3 NCEH1
NEUROD2 NFAT5 NIBAN2 NOTCH2 NPC1 NPM1P40 NRIP3 NRP1 NRP2 NSG1 NT5E NUFIP2 OLR1 OSMR PALM2AKAP2 PARVA PCDHGA12 PDCD1LG2 PDGFC PEAK1 PHLDA1 PI4K2A PLA2G7 PLAUR PLBD2
PLLP PLOD2 PLXNA1 POLR1A PPARA PPFIBP1 PPP2R1B PPP2R3A PRKAR2A PROCR PRRG3 PSG2 PTPN14 PTPRK PTX3 PURB PVR PXDC1 PXDN RAB12 RAD54L2 RAI14 RAPH1 RASAL2 RASGEF1B
RASSF8 RBMS2 RLIM ROCK2 RP11-342F17.1 RP11-44M6.3 RP4-569D19.5 RPS6KA6 RPS6KC1 RRAGC S1PR2 SACS SAMD4A SASH1 SERPINB2 SETD7 SFT2D2 SGK1 SGMS2 SH3PXD2B SHB SLC20A1 SLC38A2 SLC7A11 SMTN
SMURF1 SMURF2 SNTB2 SNX9 SOD2 SPHK1 SPIRE1 SPOCD1 SPRED1 SPSB1 SSH1 SSR3 STAG2 STARD13 STRIP2 SYDE1 TANC2 TAOK1 TEAD1 TGFB2 THBD THBS1 TM4SF19 TM4SF19-DYNLT2B TMED7-TICAM2
TNFRSF10D TNFRSF12A TNFSF15 TNPO1 TPM4 TRAM2 TRIO TRPC5 TUBB6 TXNRD1 UBR4 USP8 VEGFC VIRMA WDFY3 WWTR1 ZBED6 ZFHX3 ZFYVE16 ZFYVE26 ZNF26 ZNF286A ZNF485 ZNF697
